Organism: Danio rerio
Source: Alliance of Genome Resources disease annotations
Evidence codes: IEA electronic annotation

Associated genes (1):
- get4 (guided entry of tail-anchored proteins factor 4): implicated via orthology, IEA based on GET4 (Hsa)

Disease: congenital disorder of glycosylation type IIy
A congenital disorder of glycosylation type II that is characterized by poor overall growth and global developmental delay with impaired intellectual development and that has material basis in compound heterozygous mutations in the GET4 gene on chromosome 7p22.
Identifier: DOID:0051052
Synonyms: CDG2Y; CDG IIy; CDGIIY
Parent terms: is a congenital disorder of glycosylation type II; is a autosomal recessive disease
